# Nematode infections

Organism: Homo sapiens
Source: Enrichr library DisGeNET
Set type: genes associated with a disease
Resource: https://www.disgenet.org

Genes (9):
- AIP (AHR interacting HSP90 co-chaperone)
- AREG (amphiregulin)
- CHIT1 (chitinase 1)
- FOXP3 (forkhead box P3)
- IL10 (interleukin 10)
- IL13 (interleukin 13)
- IL18 (interleukin 18)
- ITGAX (integrin subunit alpha X)
- RETNLB (resistin like beta)
